vesicle cytoskeletal trafficking (GO:0099518)
Danio rerio, FishEnrichr library GO Biological Process GeneRIF Predicted zscore

Set type: genes predicted for the term from their co-expression with genes already linked to it

Genes (111):
ippk ccne1 mylipa pik3c2b gdf3 bmb gdf9 anln wnt8a kif11 fgfr1a eomesa lmo7b jmjd6 cdc25b ctnna1 actn2b myo18ab tor1 lnx2b ccnb2 cdk2 sox19b mid1ip1l sall4
llgl1 elavl2 dnmt1 cad chd8 rarab dtl dvl2 hmmr micall2a sass6 bmp15 aurka tbp itpr3 cnp rab8a tjp3 rbpja gspt1l axin1 cdc14b ninl slc25a25a piwil2
ajuba rac1a ncaph prpf8 hspb7 cdh1 cdt1 tgfb2 tnpo2a hcfc1a esco2 plk1 plxnb2a.1 top2a smad5 uhrf1 pard6gb cnot8 hells asz1 cyp11a1.1 prmt6 slc16a3b avd ahctf1
irag2 cul4b znf574 pak4 epb41l5 stk36 nucleolin unga caprin2 bmi1a nanog ror2 chd7 micall2b buc sox11b racgap1 rock2a ncapd2 ctnnb2 ccnb1 ca15b urb2 myh9a llgl2
aspm brca2 ctsba ctcf septin9a epcam mkks trpv4 ambra1b ttk tmprss4a
